GO Cellular Component Annotations 2025
Organism: Homo sapiens
Source: Harmonizome
curated annotations of genes with cellular components

## lysosomal proton-transporting V-type ATPase complex
Genes: SPAAR

## core TFIIH complex portion of holo TFIIH complex
Genes: GTF2H2, GTF2H3, GTF2H4

## UDP-N-acetylglucosamine-lysosomal-enzyme N-acetylglucosaminephosphotransferase complex
A protein complex that possesses UDP-N-acetylglucosamine-lysosomal-enzyme N-acetylglucosaminephosphotransferase activity; the bovine complex contains disulfide-linked homodimers of 166- and 51-kDa subunits and two identical, noncovalently associated 56-kDa subunits. (Gene Ontology, GO_0070622)
Genes: GNPTG

## calcitonin family receptor complex
Genes: CALCRL, RAMP1, RAMP2, RAMP3

## MOZ/MORF histone acetyltransferase complex
A histone acetyltransferase complex that has histone H3 acetyltransferase and coactivator activities. Subunits of the human complex include MYST3/MOZ, MYST4/MORF, ING5, EAF6 and one of BRPF1, BRD1/BRPF2 and BRPF3. (Gene Ontology, GO_0070776)
Genes: BRD1, BRPF3, ING5, KAT6A, KAT6B, MEAF6

## cytoplasmic side of apical plasma membrane
Genes: C2CD2L, FRMD1, FRMD6

## cytoplasmic side of Golgi membrane
Genes: CFP, HID1

## lumenal side of lysosomal membrane
Genes: CTSA, HSPA8

## branched-chain alpha-ketoacid dehydrogenase complex
Genes: BCKDHA, BCKDHB, DBT, LDHD

## discoidal high-density lipoprotein particle
A newly formed high-density lipoprotein particle; consists of a phospholipid bilayer surrounded by two or more APOA1 molecules. The discoidal HDL particle is formed when lipid-free or lipid-poor APOA1 acquires phospholipids and unesterified cholesterol from either cell membranes or triglyceride-rich lipoproteins (undergoing lipolysis by lipoprotein lipase). (Gene Ontology, GO_0034365)
Genes: APOE, APOM

## calcium ion-transporting ATPase complex
Protein complex that carries out the reaction: ATP + H2O + Ca2+(out) = ADP + phosphate + Ca2+(in). (Gene Ontology, GO_0090534)
Genes: ATP2A2, PLN

## cyclin D3-CDK6 complex
A protein complex consisting of cyclin D3 and cyclin-dependent kinase 6 (CDK6). Cyclins are characterized by periodicity in protein abundance throughout the cell cycle. Cyclin-dependent kinases represent a family of serine/threonine protein kinases that become active upon binding to a cyclin regulatory partner. (Gene Ontology, GO_0097133)
Genes: CCND3, CDK6

## chromosome, subtelomeric region
Genes: ATRX, SIRT6

## IgM B cell receptor complex
An IgM immunoglobulin complex that is present in the plasma membrane of B cells and is composed of two identical immunoglobulin heavy chains of the IgM isotype and two identical immunoglobulin light chains and a signaling subunit, a heterodimer of the Ig-alpha and Ig-beta proteins. (Gene Ontology, GO_0071755)
Genes: CD79A, CD79B

## glial cytoplasmic inclusion
Non-membrane-bound cytoplasmic inclusions composed of 10-40 nm granule-coated fibrils. These inclusions have an abnormal accumulation of alpha-synuclein protein and are found in association with multiple system atrophy. (Gene Ontology, GO_0097409)
Genes: FBXO7

## cytoplasmic side of mitochondrial outer membrane
The external (cytoplasmic) face of the mitochondrial outer membrane. (Gene Ontology, GO_0032473)
Genes: BECN1, GRK2, LRRK2

## inward rectifier potassium channel complex
A protein complex which is capable of inward rectifier potassium channel activity. (Gene Ontology, GO_1902937)
Genes: KCNH2, KCNJ3, KCNJ5

## cyclin K-CDK13 complex
A protein complex consisting of cyclin Kand cyclin-dependent kinase 13 (CDK13). Cyclins are characterized by periodicity in protein abundance throughout the cell cycle. Cyclin-dependent kinases represent a family of serine/threonine protein kinases that become active upon binding to a cyclin regulatory partner. (Gene Ontology, GO_0002945)
Genes: CCNK, CDK13

## cyclin B1-CDK1 complex
A protein complex consisting of cyclin B1 and cyclin-dependent kinase 1 (CDK1). Cyclins are characterized by periodicity in protein abundance throughout the cell cycle. Cyclin-dependent kinases represent a family of serine/threonine protein kinases that become active upon binding to a cyclin regulatory partner. (Gene Ontology, GO_0097125)
Genes: CCNB1, CDK1

## protein C inhibitor-thrombin complex
A heterodimeric protein complex that contains protein C inhibitor (SERPINA5) and thrombin (F2); formation of the complex inhibits the serine protease activity of thrombin. (Gene Ontology, GO_0036028)
Genes: SERPINA5

## alphav-beta3 integrin-IGF-1-IGF1R complex
A protein complex that consists of an alphav-beta3 integrin complex bound to insulin-like growth factor-1 (IGF-1) and type I insulin-like growth factor receptor (IGF1R). IGF1R is a heterotetramer that consists of two alpha-subunits and two beta-subunits. (Gene Ontology, GO_0035867)
Genes: IGF1, IGF1R, ITGAV, ITGB3

## cyclin D1-CDK6 complex
A protein complex consisting of cyclin D1 and cyclin-dependent kinase 6 (CDK6). Cyclins are characterized by periodicity in protein abundance throughout the cell cycle. Cyclin-dependent kinases represent a family of serine/threonine protein kinases that become active upon binding to a cyclin regulatory partner. (Gene Ontology, GO_0097131)
Genes: CCND1, CDK6

## mitochondrial ATP-gated potassium channel complex
Genes: ABCB8, CCDC51

## I(KACh) inward rectifier potassium channel complex
Genes: KCNJ3, KCNJ5

## gamma-delta T cell receptor complex
A T cell receptor complex in which the TCR heterodimer comprises gamma and delta chains, associated with the CD3 complex; recognizes antigen directly, without a requirement for processing and presentation by an MHC protein. (Gene Ontology, GO_0042106)
Genes: CD247, CD3E, TARP

## cortical microtubule cytoskeleton
The portion of the microtubule cytoskeleton that lies just beneath the plasma membrane. (Gene Ontology, GO_0030981)
Genes: CLASP1, MAPRE1, NUMA1

## extrinsic component of endoplasmic reticulum membrane
The component of the endoplasmic reticulum membrane consisting of gene products and protein complexes that are loosely bound to one of its surfaces, but not integrated into the hydrophobic region. (Gene Ontology, GO_0042406)
Genes: EMC2

## cyclin A2-CDK1 complex
A protein complex consisting of cyclin A2 and cyclin-dependent kinase 1 (CDK1). Cyclins are characterized by periodicity in protein abundance throughout the cell cycle. Cyclin-dependent kinases represent a family of serine/threonine protein kinases that become active upon binding to a cyclin regulatory partner. (Gene Ontology, GO_0097122)
Genes: CCNA2, CDK1

## protein C inhibitor-KLK3 complex
A heterodimeric protein complex that contains protein C inhibitor (SERPINA5) and prostate-specific antigen (KLK3); formation of the complex inhibits the serine protease activity of prostate-specific antigen. (Gene Ontology, GO_0036029)
Genes: SERPINA5

## cell cortex region
Genes: DCTN1, GPSM2, NUMA1

